# hereditary spastic paraplegia 64

Organism: Rattus norvegicus
Source: Alliance of Genome Resources disease annotations
Evidence codes: IEA electronic annotation

A hereditary spastic paraplegia that has material basis in mutation in the ENTPD1 gene on chromosome 10q24.

Associated genes (1):
- Entpd1 (ectonucleoside triphosphate diphosphohydrolase 1): implicated via orthology, IEA based on ENTPD1 (Hsa)

Identifier: DOID:0110815
Synonyms: autosomal recessive spastic paraplegia 64; autosomal recessive spastic paraplegia type 64; SPG64
Parent terms: is a autosomal recessive disease; is a hereditary spastic paraplegia
